# synaptic vesicle priming

Organism: Homo sapiens
Source: Harmonizome dataset SynGO Synaptic Gene Annotations
Set type: biological term
Association: gene-biological terms associations from curated gene annotations
Measurement: association by literature curation

The formation of SNARE-containing complexes, bringing synaptic vesicle membrane and plasma membranes into close proximity and thereby facilitating membrane fusion. (Gene Ontology, GO_0016082)

Genes (13):
- ERC1 (ELKS/RAB6-interacting/CAST family member 1)
- VAMP1 (vesicle associated membrane protein 1)
- RIMS2 (regulating synaptic membrane exocytosis 2)
- CADPS2 (calcium dependent secretion activator 2)
- SV2A (synaptic vesicle glycoprotein 2A)
- STXBP1 (syntaxin binding protein 1)
- RIMS1 (regulating synaptic membrane exocytosis 1)
- OTOF (otoferlin)
- EFR3A (EFR3 homolog A)
- CADPS (calcium dependent secretion activator)
- ERC2 (ELKS/RAB6-interacting/CAST family member 2)
- NAPA (NSF attachment protein alpha)
- RPH3A (rabphilin 3A)
